Organism: Homo sapiens
Source: Rat Genome Database Pathway Ontology annotations
Evidence codes: EXP inferred from experiment

Genes annotated directly: EXP from PID (47):
NRAS, PIK3CD, FOXO3, SRC, ARAP3, PIK3R6, BLNK, RHOA, PIK3CB, BTK, ARF1, LCK, PLEKHA1, PDPK1, RAC1, PIK3R1, ARF5, INPPL1, CYTH2, PIK3R2, PIK3CA, INPP5D, PLEKHA2, ARF6, LYN,
PIK3R5, FYN, BLK, YES1, SYK, CYTH1, PTEN, SGK1, RAP1A, CYTH3, FGR, PLCG1, ZAP70, DAPP1, ITK, PLCG2, HSP90AA1, PIK3CG, HRAS, PIK3R3, HCK, ADAP1

Further genes annotated to more specific terms (44):
FOXO4, CHUK, RICTOR, AKT2, ESR1, PPP2R1A, PPP2CA, RAF1, PPP2CB, SLC2A4, CDKN1A, YWHAQ, PRKDC, VEGFA, YWHAE, YWHAH, CDKN1B, YWHAZ, TBC1D4, YWHAG, BAD, MLST8, SFN, HIF1A, PPP2R1B,
MAP3K5, INSR, PHLPP1, PRKACA, PHLPP2, SP1, CASP9, YWHAB, MAPKAP1, CKB, MTOR, PGR, FOXO1, AKT1, GSK3B, KPNA1, GSK3A, AKT3, PPP2R2A

Pathway: phosphatidylinositol 3-kinase class I signaling pathway
Phosphatidylinositol kinases represent a family of lipid kinases that phosphorylate the 3' position of the inositol ring in target substrates. They are grouped into three classes: class I further subdivided into subclass A and B, class II and class III. By far the best known and characterized is class I, particularly IA that signals downstream of receptor tyrosine kinases and engages the Akt family of kinases.
Identifier: PW:0000963
Parent terms: is a phosphatidylinositol 3-kinase signaling pathway
Child terms with annotated genes: phosphatidylinositol 3-kinase-Akt signaling pathway (58)
